synaptobrevin 2-SNAP-25-syntaxin-1a complex
Gallus gallus, Gene Ontology annotations

A SNARE complex that contains synaptobrevin 2 (VAMP2), SNAP-25, and syntaxin 1a (or orthologs thereof).

Identifier: GO:0070044
Parent terms: is a SNARE complex
Aspect: cellular component
Evidence codes: IBA biological aspect of ancestor; IEA electronic annotation

Genes annotated directly (3):
- SNAP25 (synaptosome associated protein 25): part of, IEA
- STX1A (syntaxin 1A): part of, IEA
- NAPB (NSF attachment protein beta): part of, IBA; IEA
